PMC10686798__F1
Homo sapiens, Harmonizome dataset PFOCR Pathway Figure Associations 2024

Wnt/Bcatenin signaling pathway (Pathway Figure Optical Character Recognition, )

Study: PMC10686798
Link: https://pfocr.wikipathways.org/figures/PMC10686798__F1.html
Set type: pathway
Association: protein-pathway associations extracted from figures in published literature
Measurement: association by literature curation

Genes (8):
APC CTNNB1 LGR4 LGR5 LRP5 LRP6 RNF43 ZNRF3
